# Kufor-Rakeb syndrome

Organism: Rattus norvegicus
Source: Rat Genome Database disease ontology annotations
Evidence codes: ISO sequence orthology; ISS sequence or structural similarity

An early-onset Parkinson's disease that is characterized by supranuclear gaze palsy, spasticity, and dementia and has material basis in homozygous or compound heterozygous mutation in the ATP13A2 gene, which encodes a lysosomal type 5 ATPase, on chromosome 1p36.

Genes annotated directly (1):
- Atp13a2 (ATPase cation transporting 13A2): ISO from OMIM; ISO from ClinVar PMID:16199547; ISO from CTD PMID:22022275; 1 more

Identifier: DOID:0060556
Synonyms: autosomal recessive Parkinson's disease 9, juvenile-onset; autosomal recessive Parkinson disease 9; autosomal recessive Parkinson disease 9, juvenile onset; KRPPD; KRS; pallidopyramidal degeneration with supranuclear upgaze paresis and dementia
Parent terms: is a autosomal recessive disease; is a early-onset Parkinson's disease; is a syndrome
